Organism: Homo sapiens
Source: KEA3, STRING library
Content: functional partners from STRING

Associated proteins (3465):
A1BG-AS1, AAAS, AAGAB, AAR2, AARS1, AARS2, ABCB1, ABCC2, ABCC8, ABCE1, ABCG2, ABCG5, ABCG8, ABI1, ABI2, ABL1, ABL2, ABTB1, ACADVL, ACAN, ACAP3, ACAT2, ACIN1, ACLY, ACTA1,
ACTA2, ACTB, ACTC1, ACTG1, ACTG2, ACTL6A, ACTL6B, ACTL8, ACTR10, ACTR1A, ACTR3B, ACTR3C, ACVR1B, ADAM17, ADAM9, ADCY10, ADD1, ADGB, ADK, ADSL, AEBP2, AFP, AGFG1, AGO1, AGO2,
AGRP, AHCTF1, AHCY, AHI1, AICDA, AIFM1, AIRE, AJUBA, AK2, AKAP1, AKAP12, AKAP13, AKAP5, AKAP7, AKAP8, AKAP9, AKT1, AKT2, AKT3, ALB, ALK, ALMS1, ALPL, ALX1, ALX3,
ALX4, ALYREF, AMN1, AMPH, ANAPC1, ANAPC10, ANAPC11, ANAPC13, ANAPC15, ANAPC16, ANAPC2, ANAPC4, ANAPC5, ANAPC7, ANGPT1, ANGPT2, ANK1, ANK2, ANK3, ANKAR, ANKDD1A, ANKDD1B, ANKEF1, ANKFY1, ANKHD1,
ANKLE1, ANKMY2, ANKRA2, ANKRD1, ANKRD10, ANKRD16, ANKRD17, ANKRD18A, ANKRD18B, ANKRD2, ANKRD20A1, ANKRD20A2P, ANKRD20A3P, ANKRD20A4P, ANKRD22, ANKRD23, ANKRD24, ANKRD26, ANKRD27, ANKRD28, ANKRD29, ANKRD30A, ANKRD30B, ANKRD30BL, ANKRD35,
ANKRD36, ANKRD36B, ANKRD36C, ANKRD37, ANKRD39, ANKRD42, ANKRD44, ANKRD46, ANKRD49, ANKRD50, ANKRD52, ANKRD53, ANKRD54, ANKRD55, ANKRD6, ANKRD60, ANKRD61, ANKRD62, ANKRD63, ANKRD65, ANKRD66, ANKRD7, ANKRD9, ANKS1A, ANKS1B,
ANKS3, ANKS4B, ANKS6, ANLN, ANP32A, ANP32E, ANXA1, ANXA2, ANXA5, APAF1, APC, APEH, APEX1, API5, APLP2, APOB, APOBEC1, APOBEC3B, APOC3, APP, APPBP2, APPL1, APRT, AR, ARAF,
AREG, ARF1, ARF6, ARHGAP1, ARHGAP11A, ARHGAP11B, ARHGAP19, ARHGAP27, ARHGAP29, ARHGAP35, ARHGAP45, ARHGEF12, ARHGEF19, ARHGEF2, ARHGEF28, ARHGEF3, ARHGEF39, ARHGEF9, ARID1A, ARID4A, ARMC1, ARPC1A, ARPC2, ARPP19, ARPP21,
ARX, ASB1, ASB10, ASB11, ASB12, ASB13, ASB14, ASB15, ASB16, ASB18, ASB2, ASB3, ASB4, ASB5, ASB6, ASB7, ASB8, ASB9, ASCC3, ASF1A, ASF1B, ASGR1, ASPM, ASPN, ASPSCR1,
ASS1, ASZ1, ATAD2, ATAD2B, ATAD5, ATE1, ATF3, ATF4, ATG5, ATG7, ATIC, ATM, ATMIN, ATP6V1A, ATP7A, ATR, ATRIP, ATRX, AUNIP, AURKA, AURKB, AURKC, AXIN1, AXL, B2M,
B9D1, B9D2, BAG3, BAHD1, BAK1, BANF1, BARD1, BAX, BAZ1B, BBC3, BBS10, BBS4, BCAR1, BCCIP, BCKDK, BCL2, BCL2A1, BCL2L1, BCL2L10, BCL2L11, BCL2L12, BCL2L2, BCL3, BCL6, BCR,
BDNF, BDP1, BECN1, BGLAP, BHLHE40, BICD2, BID, BIN1, BIN2, BIN3, BIRC2, BIRC3, BIRC5, BIRC6, BIVM-ERCC5, BLK, BLM, BLZF1, BMAL1, BMI1, BMP1, BMP15, BMP2, BMP4, BNIP3,
BOD1, BOLA2, BOLA2B, BOLL, BOP1, BORA, BRAF, BRCA1, BRCA2, BRCC3, BRD2, BRD4, BRIP1, BRIX1, BRSK1, BRSK2, BRWD1, BRWD3, BTG2, BTG3, BTK, BTRC, BUB1, BUB1B, BUB1B-PAK6,
BUB3, BYSL, BZW1, C1QBP, C2CD3, C4BPA, CA2, CA4, CA9, CABIN1, CABS1, CACUL1, CACYBP, CALD1, CALM1, CALM2, CALM3, CALR, CALU, CAMK1, CAMK1D, CAMK1G, CAMK2A, CAMK2D, CAMK2G,
CAMK4, CAMKK1, CAMKK2, CAMKMT, CAMLG, CANX, CAPN1, CAPN10, CAPN11, CAPN12, CAPN13, CAPN14, CAPN15, CAPN2, CAPN3, CAPN5, CAPN6, CAPN7, CAPN8, CAPN9, CAPRIN1, CARD10, CARD11, CARD14, CARM1,
CASK, CASKIN1, CASKIN2, CASP1, CASP10, CASP2, CASP3, CASP6, CASP7, CASP8, CASP9, CAT, CAV1, CBARP, CBFB, CBX1, CBX2, CBX3, CC2D2A, CCAR2, CCDC14, CCDC144A, CCDC34, CCDC6, CCDC8,
CCL2, CCN1, CCN2, CCNA1, CCNA2, CCNB1, CCNB1IP1, CCNB2, CCNB3, CCNC, CCND1, CCND2, CCND3, CCNE1, CCNE2, CCNF, CCNG1, CCNG2, CCNH, CCNI, CCNI2, CCNJL, CCNK, CCNL1, CCNL2,
CCNO, CCNP, CCNQ, CCNT1, CCNT2, CCNY, CCNYL1, CCP110, CCR5, CCT2, CCT3, CCT4, CCT5, CCT6A, CCT7, CD19, CD24, CD28, CD2BP2, CD34, CD4, CD44, CD8A, CDC14A, CDC14B,
CDC16, CDC20, CDC20B, CDC23, CDC25A, CDC25B, CDC25C, CDC26, CDC27, CDC34, CDC37, CDC37L1, CDC42, CDC45, CDC5L, CDC6, CDC7, CDC73, CDCA2, CDCA3, CDCA4, CDCA5, CDCA7, CDCA7L, CDCA8,
CDH1, CDH17, CDH2, CDH3, CDK10, CDK11A, CDK11B, CDK12, CDK13, CDK14, CDK17, CDK19, CDK2, CDK20, CDK2AP1, CDK3, CDK4, CDK5, CDK5R1, CDK5R2, CDK5RAP2, CDK5RAP3, CDK6, CDK7, CDK8,
CDK9, CDKN1A, CDKN1B, CDKN1C, CDKN2A, CDKN2B, CDKN2C, CDKN2D, CDKN3, CDS1, CDT1, CDX2, CEBPA, CEBPB, CENPA, CENPB, CENPC, CENPE, CENPF, CENPH, CENPI, CENPK, CENPL, CENPM, CENPN,
CENPO, CENPP, CENPQ, CENPS, CENPT, CENPU, CENPW, CEP131, CEP135, CEP152, CEP162, CEP164, CEP170, CEP192, CEP250, CEP290, CEP350, CEP41, CEP43, CEP55, CEP57, CEP63, CEP70, CEP72, CEP76,
CEP78, CEP83, CEP85, CEP89, CEP97, CETN1, CETN2, CETN3, CFAP44, CFL1, CFLAR, CHAF1A, CHAF1B, CHCHD3, CHCT1, CHD1, CHD1L, CHD3, CHD4, CHD5, CHD6, CHD7, CHD8, CHD9, CHEK1,
CHEK2, CHFR, CHKA, CHMP4C, CHN1, CHN2, CHRAC1, CHST14, CHTF18, CIB1, CIITA, CILK1, CIMAP2, CIMAP3, CIP2A, CIRBP, CIT, CKAP2, CKAP2L, CKAP5, CKS1B, CKS2, CLASP1, CLASP2, CLASRP,
CLDN11, CLEC10A, CLIP1, CLIP4, CLN3, CLNS1A, CLOCK, CLSPN, CLU, CMSS1, CNGB3, CNN1, CNN2, CNN3, CNOT1, CNOT2, CNOT7, CNPPD1, CNTLN, CNTRL, COL1A1, COL2A1, COL4A6, COP1, COPS5,
COPS6, COQ5, CORO1A, COX18, COX4I1, CPAP, CPE, CPEB1, CPEB2, CPEB3, CPEB4, CPLANE2, CPSF3, CPSF6, CRADD, CRB2, CREB1, CREBBP, CREM, CRK, CRKL, CROCC, CRTC2, CRY1, CRY2,
CS, CSE1L, CSF1R, CSF2, CSK, CSN2, CSNK1A1, CSNK1A1L, CSNK1D, CSNK1E, CSNK1G1, CSNK1G2, CSNK1G3, CSNK2A1, CSNK2A2, CSNK2A3, CSNK2B, CSRNP3, CTBP1, CTCF, CTDNEP1, CTDP1, CTLA4, CTNNAL1, CTNNB1,
CTPS1, CTR9, CTRL, CTSD, CTSV, CTTNBP2, CTU1, CUEDC2, CUL1, CUL2, CUL3, CUL4A, CUL4B, CUL5, CUL7, CUL9, CUTA, CUX1, CXCL8, CXCR4, CYCS, CYP19A1, DAAM1, DAAM2, DAB2,
DAB2IP, DACH1, DAPK1, DAPK2, DAPK3, DARS2, DAXX, DAZL, DBF4, DBF4B, DCAF1, DCAF10, DCAF13, DCK, DCLRE1A, DCLRE1B, DCPS, DCTD, DCTN1, DCTN2, DCTN3, DCTN6, DCUN1D5, DDB1, DDB2,
DDIAS, DDIT3, DDIT4, DDX1, DDX10, DDX11, DDX17, DDX18, DDX20, DDX21, DDX23, DDX24, DDX27, DDX28, DDX31, DDX39A, DDX39B, DDX3X, DDX4, DDX42, DDX43, DDX46, DDX47, DDX49, DDX5,
DDX50, DDX51, DDX53, DDX54, DDX55, DDX56, DDX59, DDX6, DECR1, DEDD, DEFA1B, DEFB103A, DEFB103B, DEK, DENR, DEPDC1, DEPDC1B, DERL2, DFFA, DHFR, DHH, DIABLO, DIAPH3, DICER1, DIRAS1,
DIRAS2, DIRAS3, DIS3, DIS3L, DIS3L2, DKC1, DKK1, DLG1, DLG2, DLG3, DLG4, DLG5, DLGAP1, DLGAP4, DLGAP5, DMBX1, DMC1, DMD, DMRTC2, DMTF1, DMWD, DMXL1, DNA2, DNAAF1, DNAAF11,
DNAAF4, DNAH1, DNAH10, DNAH11, DNAH12, DNAH17, DNAH2, DNAH3, DNAH5, DNAH6, DNAH7, DNAH8, DNAH9, DNAI4, DNAJA1, DNAJA2, DNAJA4, DNAJB1, DNAJB11, DNAJB7, DNAJC2, DNAJC6, DNAJC9, DNAL1, DNASE1,
DNASE2B, DND1, DNHD1, DNM1, DNM1L, DNM2, DNM3, DNMT1, DNMT3A, DNMT3B, DNTT, DONSON, DOT1L, DPRX, DRC3, DRG2, DRGX, DROSHA, DSCC1, DSN1, DSP, DTL, DTYMK, DUSP1, DUSP10,
DUSP12, DUSP13B, DUSP14, DUSP15, DUSP16, DUSP18, DUSP19, DUSP2, DUSP21, DUSP22, DUSP23, DUSP26, DUSP28, DUSP29, DUSP3, DUSP4, DUSP5, DUSP6, DUSP7, DUSP8, DUSP9, DUT, DUXA, DVL1, DVL2,
DYNC1H1, DYNC1I1, DYNC1I2, DYNC1LI1, DYNC1LI2, DYNC2H1, DYNC2I2, DYNLL1, DYNLL2, DYNLT2, DYNLT3, DYNLT5, DYRK1A, DYRK2, E2F1, E2F2, E2F3, E2F4, E2F5, E2F6, E2F7, E2F8, EBNA1BP2, ECT2, ECT2L,
EED, EEF1A1, EEF1A2, EEF1B2, EEF1D, EEF1E1, EEF1G, EEF2, EEF2K, EFCAB8, EGF, EGFL7, EGFL8, EGFR, EGR1, EGR2, EHMT2, EIF1, EIF1B, EIF2AK2, EIF2AK3, EIF2S1, EIF2S2, EIF3B, EIF3D,
EIF3F, EIF3I, EIF4A1, EIF4A2, EIF4A3, EIF4B, EIF4E, EIF4EBP1, EIF4EBP3, EIF4G1, EIF4G2, EIF4G3, EIF4H, EIF5, ELAVL1, ELAVL2, ELAVL3, ELAVL4, ELOB, ELOC, ELP3, ELSPBP1, EMD, EME1, EML1,
EML2, EML3, EML4, EML5, EML6, EMSY, ENDOG, ENG, ENO1, ENO2, ENSA, EP300, EP400, EP400P1, EPB41, EPCAM, EPHA2, EPHA3, EPHA4, EPHA5, EPHA7, EPHB1, EPHB2, EPHB3, EPHB4,
EPM2A, EPN1, EPRS1, EPS15, EPS15L1, EPS8, ERAS, ERBB2, ERBB3, ERC2, ERCC1, ERCC2, ERCC3, ERCC4, ERCC5, ERCC6, ERCC6L, ERCC6L2, ERH, ERI1, ERI3, ERLIN2, ERRFI1, ERVW-1, ESCO1,
ESCO2, ESPL1, ESPN, ESPNL, ESR1, ESRRB, ESS2, ESX1, ETS1, ETS2, ETV4, EXO1, EXOC3, EXOC3L1, EXOC3L2, EXOC3L4, EXOC8, EXOSC8, EXOSC9, EZH1, EZH2, EZR, F2, FADD, FAM111B,
FAM227A, FAN1, FANCA, FANCB, FANCC, FANCD2, FANCE, FANCG, FANCI, FANCL, FANCM, FANK1, FAS, FASLG, FASN, FASTKD4, FBF1, FBH1, FBL, FBXL12, FBXL13, FBXL14, FBXL15, FBXL16, FBXL17,
FBXL19, FBXL22, FBXL3, FBXL4, FBXL6, FBXL7, FBXL9P, FBXO15, FBXO16, FBXO24, FBXO28, FBXO39, FBXO43, FBXO5, FBXW10, FBXW10B, FBXW2, FBXW5, FBXW7, FBXW8, FBXW9, FEM1A, FEM1B, FEM1C, FEN1,
FEZ1, FGF13, FGF2, FGF21, FGF3, FGF4, FGR, FHDC1, FHIT, FIGN, FIGNL1, FIRRM, FIS1, FKBP14, FKBP15, FKBP1A, FKBP1C, FKBP2, FKBP4, FKBP5, FKBP6, FKBP7, FKBP8, FKBPL, FLI1,
FLII, FLNA, FLNB, FLT3, FMN1, FMN2, FMNL1, FN1, FOS, FOSL1, FOXA1, FOXA2, FOXA3, FOXB1, FOXB2, FOXC1, FOXC2, FOXD1, FOXD2, FOXD3, FOXD4, FOXD4L1, FOXD4L3, FOXD4L4, FOXD4L5,
FOXD4L6, FOXE1, FOXE3, FOXF1, FOXF2, FOXG1, FOXH1, FOXI1, FOXI2, FOXI3, FOXJ1, FOXJ2, FOXJ3, FOXK1, FOXK2, FOXL1, FOXL2, FOXM1, FOXN1, FOXN2, FOXN3, FOXN4, FOXO1, FOXO3, FOXO4,
FOXO6, FOXP1, FOXP2, FOXP3, FOXP4, FOXQ1, FOXR1, FOXR2, FOXS1, FRK, FRMPD2, FSHB, FSHR, FYN, FZR1, G2E3, G3BP1, GABPB1, GABPB2, GADD45A, GADD45B, GADD45G, GAK, GALK1, GALK2,
GAPDH, GAPDHS, GAPVD1, GAR1, GARS1, GART, GAS1, GAS2, GAS2L3, GAS7, GATA2, GATA4, GBE1, GBF1, GCG, GCNA, GDE1, GDF15, GDF9, GDPD1, GDPD2, GDPD3, GDPD4, GDPD5, GEM,
GEMIN2, GEMIN4, GEN1, GFAP, GGCT, GGH, GGT1, GINS1, GINS2, GINS3, GINS4, GIPC1, GIPC2, GIPC3, GJA1, GJD2, GLI1, GLI2, GLI3, GLO1, GLS, GLS2, GMIP, GMNN, GMPS,
GNB1L, GNL3, GOLGA2, GOLGA3, GOLGA5, GOLGB1, GOLPH3, GORASP1, GORASP2, GPCPD1, GPN3, GPR132, GPR149, GPR3, GPS2, GPSM2, GPX1, GPX8, GRB2, GREB1, GRID2IP, GRIN2B, GRWD1, GSC, GSC2,
GSK3A, GSK3B, GSN, GSTA4, GSTM2, GSTM3, GSTP1, GSTT2B, GSTZ1, GTF2B, GTF2H1, GTF2I, GTPBP4, GTSE1, GUK1, GYS1, GYS2, H1-0, H1-1, H1-10, H1-2, H1-3, H1-4, H1-5, H1-6,
H1-8, H2AB1, H2AB2, H2AB3, H2AC1, H2AC11, H2AC12, H2AC13, H2AC14, H2AC15, H2AC16, H2AC17, H2AC18, H2AC20, H2AC21, H2AC25, H2AC4, H2AC6, H2AC7, H2AJ, H2AX, H2AZ1, H2AZ2, H2BC1, H2BC11,
H2BC12, H2BC12L, H2BC13, H2BC14, H2BC15, H2BC17, H2BC18, H2BC21, H2BC26, H2BC3, H2BC5, H2BC9, H3-3A, H3-3B, H3-4, H3-5, H3-7, H3C1, H3C10, H3C11, H3C12, H3C13, H3C14, H3C15, H3C2,
H3C3, H3C4, H3C6, H3C7, H3C8, H4C1, H4C11, H4C12, H4C13, H4C14, H4C15, H4C16, H4C2, H4C3, H4C4, H4C5, H4C6, H4C7, H4C8, H4C9, HACD1, HACD2, HACD3, HACD4, HACE1,
HAS1, HAS2, HAS3, HASPIN, HAT1, HAUS1, HAUS2, HAUS3, HAUS4, HAUS5, HAUS6, HAUS7, HAUS8, HBB, HBEGF, HCFC1, HCK, HDAC1, HDAC10, HDAC11, HDAC2, HDAC3, HDAC4, HDAC5, HDAC6,
HDAC7, HDAC8, HDAC9, HDGF, HELB, HELLS, HELZ2, HEPACAM, HESX1, HEXIM1, HFE, HGF, HIC1, HIF1A, HINT1, HINT2, HINT3, HJURP, HK1, HK2, HLTF, HMGA1, HMGA2, HMGB1, HMGB2,
HMGB3, HMGCR, HMGN1, HMGN2, HMMR, HNF4A, HNRNPA0, HNRNPA1, HNRNPA1L2, HNRNPA2B1, HNRNPA3, HNRNPAB, HNRNPC, HNRNPCL1, HNRNPCL2, HNRNPD, HNRNPDL, HNRNPK, HNRNPU, HOPX, HORMAD1, HOXA10, HOXA11, HP1BP3, HPGDS,
HPRT1, HRAS, HSD17B12, HSF1, HSF2, HSF4, HSFX1, HSFX2, HSP90AA1, HSP90AB1, HSP90B1, HSPA13, HSPA14, HSPA1A, HSPA1B, HSPA1L, HSPA2, HSPA4, HSPA4L, HSPA5, HSPA6, HSPA8, HSPA9, HSPB1, HSPB2,
HSPB3, HSPD1, HSPE1, HTRA2, HTT, HUNK, HUS1, HUWE1, IARS1, IBSP, ID1, IDH1, IDH2, IFI16, IFIH1, IFIT1, IFIT1B, IFIT2, IFIT3, IFIT5, IFNAR1, IFNG, IFT122, IFT25, IFT80,
IFT88, IGF1, IGF1R, IGF2, IGF2BP1, IGF2BP3, IGFBP1, IGFBP3, IGLL5, IHH, IK, IKBKG, IKZF1, IKZF5, IL10, IL16, IL18, IL2, IL3, IL6, IL7, ILF2, ILK, IMMT, IMPACT,
IMPDH2, INCENP, INF2, ING1, ING4, ING5, INO80, INPP5E, INPPL1, INS, INSIG1, INSIG2, INSR, INTS13, INVS, IP6K1, IP6K2, IP6K3, IPMK, IPO5, IQCB1, IQGAP1, IQGAP2, IQGAP3, IRAK4,
IREB2, IRF1, IRS1, IRS2, IRX1, IRX2, IRX3, IRX4, IRX5, IRX6, ISG15, ISL1, ISL2, ISX, ISYNA1, ITCH, ITGB3, ITGB3BP, ITPKA, ITPKB, ITPKC, ITPR1, ITSN1, ITSN2, JAG1,
JAG2, JAK2, JAK3, JARID2, JPT2, JUN, JUNB, JUND, KANK1, KANK2, KANK3, KANK4, KAT2A, KAT2B, KAT5, KAT7, KATNA1, KATNAL1, KATNAL2, KCND3, KCNJ11, KCTD12, KCTD19, KDM1A, KDM2A,
KDM2B, KDM4A, KDM4B, KDM5B, KDM6A, KDM6B, KDR, KEAP1, KHDRBS1, KHSRP, KIAA0513, KIAA1549, KIDINS220, KIF11, KIF12, KIF13A, KIF13B, KIF14, KIF15, KIF16B, KIF17, KIF18A, KIF18B, KIF19, KIF1A,
KIF1B, KIF1C, KIF20A, KIF20B, KIF21A, KIF21B, KIF22, KIF23, KIF24, KIF25, KIF26A, KIF26B, KIF27, KIF2A, KIF2B, KIF2C, KIF3A, KIF3B, KIF3C, KIF4A, KIF4B, KIF5A, KIF5B, KIF5C, KIF6,
KIF7, KIF9, KIFC1, KIFC2, KIFC3, KIT, KIZ, KLC1, KLC2, KLC3, KLC4, KLF2, KLF4, KLF5, KLHL20, KLHL21, KLK2, KLK3, KMT2A, KMT2B, KMT2D, KMT2E, KMT5A, KNL1, KNSTRN,
KNTC1, KPNA1, KPNA2, KPNA3, KPNA4, KPNA5, KPNA6, KPNA7, KPNB1, KRAS, KRT18, KRT19, KRT4, KRT5, KRT6A, KRT8, LARP4, LARS1, LATS1, LATS2, LBR, LCK, LCN2, LCP1, LDB3,
LDHA, LEMD3, LEP, LEPR, LGALS1, LGALS4, LGR4, LGR5, LGR6, LHCGR, LHX1, LHX2, LHX5, LHX6, LHX8, LHX9, LIG1, LIG3, LIG4, LIMK1, LIN28A, LIN28B, LIN37, LIN52, LIN54,
LIN9, LMNA, LMNB1, LMNB2, LMO1, LMO2, LMO3, LMO4, LMX1A, LMX1B, LONRF2, LONRF3, LOX, LPIN1, LPIN2, LPIN3, LPP, LPXN, LRGUK, LRP8, LRR1, LRRC23, LRRC43, LRRC45, LRRC46,
LRRC49, LRRC56, LRRC59, LRRC61, LRRC9, LRRCC1, LRRIQ1, LRRIQ3, LRRK1, LRRK2, LSM4, LSM5, LTB, LYAR, LYN, LYPD3, LYPLA1, LZTS1, LZTS3, MACF1, MACROH2A1, MAD1L1, MAD2L1, MAD2L2, MAGED2,
MAGI3, MAGOH, MAGOHB, MAK, MAML1, MAP1A, MAP1B, MAP1LC3A, MAP1LC3B, MAP2, MAP2K1, MAP2K2, MAP2K3, MAP2K4, MAP2K5, MAP2K6, MAP2K7, MAP3K1, MAP3K14, MAP3K19, MAP3K2, MAP3K3, MAP3K8, MAP4, MAPK1,
MAPK10, MAPK11, MAPK12, MAPK13, MAPK14, MAPK15, MAPK3, MAPK4, MAPK6, MAPK7, MAPK8, MAPK8IP1, MAPK9, MAPKAPK2, MAPKAPK3, MAPRE1, MAPRE2, MAPRE3, MAPT, MARCHF5, MARCKS, MARK4, MARS1, MAST1, MASTL,
MAU2, MAX, MBP, MC1R, MCIDAS, MCL1, MCM10, MCM2, MCM3, MCM4, MCM5, MCM6, MCM7, MCM8, MCM9, MCMBP, MCMDC2, MCPH1, MDC1, MDK, MDM2, MDM4, MED12, MED13, MED28,
MEF2A, MEF2C, MEF2D, MEI1, MEIOB, MEIS1, MEIS2, MEIS3, MELK, MEN1, MEST, MET, METAP1, METAP2, MFF, MFN1, MFN2, MGME1, MGMT, MGST1, MIB1, MIB2, MIEF1, MIEF2, MINK1,
MINPP1, MIS12, MIS18A, MIS18BP1, MISP, MITF, MKI67, MKKS, MKNK2, MKS1, MKX, MLH1, MLIP, MLKL, MLST8, MMP2, MMP3, MMP9, MMS19, MMS22L, MNAT1, MND1, MNDA, MNT, MOB1A,
MOB1B, MOB2, MOB3A, MOB3B, MOB3C, MOK, MON1A, MORF4L1, MOS, MPHOSPH8, MPLKIP, MPND, MRAP, MRAS, MRE11, MRPL11, MRPL13, MRPL3, MRPL42, MRPS23, MRPS7, MSH2, MSH5, MSH6, MSI1,
MSI2, MSN, MST1, MT1A, MT1B, MT1E, MT1F, MT1G, MT1H, MT1HL1, MT1M, MT1X, MT2A, MT3, MT4, MTBP, MTFP1, MTFR2, MTHFD1, MTHFD2, MTHFR, MTOR, MTPN, MTSS2, MUS81,
MX1, MX2, MYB, MYBBP1A, MYBL1, MYBL2, MYC, MYCL, MYCN, MYD88, MYF5, MYH10, MYH6, MYH7, MYH9, MYL12A, MYL12B, MYL9, MYLK4, MYO10, MYO9A, MYO9B, MYOD1, MYOG, MYSM1,
MYT1, MYT1L, MZT1, MZT2A, MZT2B, NAA50, NAE1, NANOG, NASP, NBN, NCAPD2, NCAPD3, NCAPG, NCAPG2, NCAPH, NCAPH2, NCBP1, NCOA3, NCOR1, NCOR2, NDC1, NDC80, NDE1, NDEL1, NDRG1,
NDUFA3, NEDD1, NEDD4, NEDD4L, NEDD8, NEDD9, NEFM, NEIL3, NEK2, NEK6, NEK7, NEK9, NEMP1, NES, NET1, NF1, NF2, NFATC1, NFATC2, NFE2L2, NFKB1, NFKB2, NFKBIA, NFKBIB, NFKBID,
NFKBIE, NFKBIZ, NFYA, NFYB, NFYC, NGDN, NGF, NHEJ1, NHERF1, NIFK, NIM1K, NIN, NINL, NKPD1, NKX3-1, NLN, NME1, NME1-NME2, NME2, NME7, NMT1, NMU, NNMT, NOBOX, NOL11,
NOLC1, NONO, NOP2, NOP56, NOP58, NOS3, NOTCH1, NOTCH2, NOTCH3, NOTUM, NOX3, NPAS2, NPAT, NPHP1, NPHP3, NPHP4, NPM1, NPM2, NPM3, NPY1R, NPY4R, NQO1, NR0B1, NR3C1, NR6A1,
NRARP, NRAS, NSA2, NSD2, NSF, NSFL1C, NSL1, NSMCE2, NSUN2, NT5DC2, NTHL1, NTRK1, NTRK2, NTS, NUAK1, NUAK2, NUCKS1, NUCLEOLIN, NUDC, NUDT1, NUDT12, NUDT21, NUF2, NUMA1, NUMB,
NUP107, NUP133, NUP153, NUP155, NUP160, NUP188, NUP205, NUP210, NUP214, NUP35, NUP37, NUP42, NUP43, NUP50, NUP54, NUP62, NUP85, NUP88, NUP93, NUP98, NUSAP1, NWD1, NWD2, NXNL2, OCM2,
ODAD4, ODC1, ODF2, OFD1, OGT, OIP5, OMA1, OPA1, OPTN, ORC1, ORC2, ORC3, ORC4, ORC5, ORC6, OSGIN1, OSGIN2, OTP, OTUB1, OVCA2, OXA1L, OXSR1, P4HB, PA2G4, PAAF1,
PABPC1, PABPC1L, PAF1, PAFAH1B1, PAICS, PAK1, PAK2, PAK3, PAK4, PAK5, PALB2, PALS1, PALS2, PAPOLA, PAPOLB, PAPOLG, PARK7, PARL, PARN, PARP1, PARP2, PARPBP, PASK, PATJ, PAX2,
PAX3, PAX5, PAX6, PAX7, PAXIP1, PBK, PBX1, PCBP1, PCID2, PCLAF, PCM1, PCNA, PCNT, PDCD4, PDE3A, PDE4DIP, PDE6B, PDGFRB, PDIA4, PDIK1L, PDK1, PDK2, PDK3, PDK4, PDLIM1,
PDLIM2, PDLIM3, PDLIM4, PDLIM5, PDLIM7, PDPK1, PDS5A, PDS5B, PDSS1, PDX1, PDZD2, PEA15, PECAM1, PEDS1, PEPD, PER2, PER3, PEX10, PEX12, PFKFB3, PFKM, PFN1, PGAM5, PGK1, PGR,
PHAX, PHB1, PHB2, PHC3, PHF21A, PHF21B, PHF8, PHGDH, PHIP, PHKG1, PHLPP1, PHLPP2, PHTF1, PHTF2, PI3, PI4KA, PI4KB, PIAS1, PIAS2, PIAS3, PIAS4, PIDD1, PIF1, PIGA, PIK3C2A,
PIK3C2B, PIK3C2G, PIK3C3, PIK3CA, PIK3CB, PIK3CD, PIK3CG, PIK3R1, PIKFYVE, PIM1, PIM2, PIM3, PIMREG, PIN1, PINK1, PINX1, PITPNA, PITPNB, PITPNC1, PITPNM1, PITPNM2, PITPNM3, PITX1, PITX2, PITX3,
PIWIL1, PIWIL4, PKM, PKMYT1, PKN1, PKN3, PKNOX1, PKNOX2, PLA2G4A, PLAU, PLCZ1, PLEC, PLEK, PLEKHG6, PLK1, PLK2, PLK3, PLK4, PLK5, PLS1, PLS3, PMAIP1, PMCH, PMEL, PMEPA1,
PML, PMS2, PNCK, PNPLA6, POC1A, POC5, POFUT1, POLA1, POLA2, POLD1, POLD2, POLD3, POLD4, POLE, POLE2, POLI, POLQ, POLR1A, POLR1C, POLR2A, POLR2F, POLR3A, POM121, POM121C, POMC,
POT1, POTEE, POTEF, POTEI, POTEJ, POU5F1, POU5F1B, PPA1, PPA2, PPARG, PPARGC1A, PPAT, PPEF1, PPEF2, PPIA, PPIB, PPIF, PPIH, PPIL1, PPIL2, PPIP5K1, PPIP5K2, PPM1A, PPM1B, PPM1D,
PPM1G, PPP1CA, PPP1CB, PPP1CC, PPP1R10, PPP1R11, PPP1R12A, PPP1R12B, PPP1R12C, PPP1R13L, PPP1R16A, PPP1R16B, PPP1R2, PPP1R27, PPP1R7, PPP1R8, PPP2CA, PPP2CB, PPP2R1A, PPP2R1B, PPP2R2A, PPP2R2B, PPP2R2C, PPP2R2D, PPP2R3A,
PPP2R3C, PPP2R5A, PPP2R5B, PPP2R5C, PPP2R5D, PPP2R5E, PPP3CA, PPP3CB, PPP3CC, PPP3R1, PPP4C, PPP4R3A, PPP5C, PPP5D1P, PPP6C, PPP6R1, PPP6R2, PPP6R3, PRAM1, PRAME, PRC1, PRDM10, PRDX1, PRDX2, PRDX3,
PRDX4, PRDX6, PRIM1, PRIM2, PRKAA1, PRKAA2, PRKACA, PRKACB, PRKACG, PRKAG1, PRKAG2, PRKAG3, PRKAR1A, PRKAR1B, PRKAR2A, PRKAR2B, PRKCB, PRKCE, PRKCI, PRKCZ, PRKDC, PRKG1, PRKX, PRMT1, PRMT5,
PROM1, PROP1, PRPF31, PRPS1, PRPS1L1, PRPS2, PRR11, PRRX1, PRRX2, PSAP, PSAT1, PSEN1, PSIP1, PSKH1, PSKH2, PSMA1, PSMA2, PSMA3, PSMA4, PSMA5, PSMA6, PSMA7, PSMA8, PSMB1, PSMB10,
PSMB11, PSMB2, PSMB3, PSMB4, PSMB5, PSMB6, PSMB7, PSMB8, PSMB9, PSMC1, PSMC2, PSMC3, PSMC3IP, PSMC4, PSMC5, PSMC6, PSMD1, PSMD10, PSMD11, PSMD12, PSMD13, PSMD14, PSMD2, PSMD3, PSMD4,
PSMD5, PSMD6, PSMD7, PSMD8, PSMD9, PSME1, PSME2, PSME3, PSME3IP1, PSME4, PSMF1, PSMG1, PSRC1, PSTPIP1, PSTPIP2, PTBP1, PTCH1, PTEN, PTF1A, PTGDR, PTGES3, PTGES3L, PTGS2, PTK6, PTMA,
PTPA, PTPDC1, PTPN1, PTPN11, PTPN12, PTPN13, PTPN14, PTPN18, PTPN2, PTPN20, PTPN21, PTPN22, PTPN23, PTPN3, PTPN4, PTPN5, PTPN6, PTPN7, PTPN9, PTPRA, PTPRB, PTPRC, PTPRD, PTPRE, PTPRF,
PTPRG, PTPRH, PTPRJ, PTPRK, PTPRM, PTPRN, PTPRN2, PTPRO, PTPRQ, PTPRR, PTPRS, PTPRT, PTPRU, PTPRZ1, PTTG1, PTTG2, PUF60, PUM1, PUM2, PURA, PUS3, PXK, PXN, PYCR1, PYCR3,
PYDC1, QNG1, RAB11A, RAB12, RAB1A, RAB1B, RAB3IL1, RAB3IP, RAB40AL, RAB4A, RAB5A, RAB5B, RAB6A, RAB8A, RABGEF1, RAC1, RAC2, RAC3, RACGAP1, RACK1, RAD1, RAD17, RAD18, RAD21, RAD21L1,
RAD23A, RAD23B, RAD50, RAD51, RAD51AP1, RAD51B, RAD51C, RAD51D, RAD52, RAD54B, RAD54L, RAD54L2, RAD9A, RAD9B, RAE1, RAF1, RAG2, RAI14, RALA, RALB, RALBP1, RALY, RALYL, RAN, RANBP1,
RANBP2, RANGAP1, RAP1A, RAP1B, RAP1GAP, RAP2A, RAP2B, RAP2C, RARA, RARS1, RASA1, RASD1, RASD2, RASGRF1, RASGRF2, RASL10A, RASL10B, RASL11A, RASL11B, RASL12, RASSF1, RAX, RAX2, RB1, RBBP4,
RBBP7, RBBP8, RBL1, RBL2, RBM3, RBM34, RBM43, RBM8A, RBMS1, RBMS2, RBMS3, RBMX, RBPJ, RBX1, RCAN1, RCAN2, RCAN3, RCC1, RCC1L, RCC2, RCHY1, RDM1, RDX, REC8, RECQL,
RECQL4, RECQL5, REL, RELA, RELB, RELN, REM1, REM2, REPS1, REPS2, RERG, RERGL, RESP18, REST, REV1, REV3L, RFC1, RFC2, RFC3, RFC4, RFC5, RFWD3, RFXANK, RGCC, RGPD2,
RGS7BP, RHEB, RHEBL1, RHNO1, RHOA, RHOB, RHOBTB1, RHOBTB2, RHOC, RHOD, RHOF, RHOG, RHOH, RHOJ, RHOQ, RHOU, RHOV, RHOXF1, RHOXF2, RHOXF2B, RIC3, RICTOR, RIGI, RIOK1, RIOK2,
RIPK1, RIPK2, RIPK4, RIT1, RIT2, RMI1, RMI2, RNASE1, RNASEH2A, RNASEH2B, RNASEL, RND1, RND2, RND3, RNF168, RNF17, RNF20, RNF212B, RNF4, RNF7, RNF8, RNMT, RNPS1, ROCK1, ROCK2,
RPA1, RPA2, RPA3, RPA4, RPAIN, RPAP3, RPGRIP1L, RPL11, RPL22, RPL22L1, RPL24, RPL32, RPL5, RPLP0, RPRM, RPRML, RPS15A, RPS19BP1, RPS20, RPS25, RPS27, RPS27A, RPS3, RPS3A, RPS6,
RPS6KA1, RPS6KA2, RPS6KA3, RPS6KB1, RPS6KB2, RPS9, RPTOR, RRAD, RRAS, RRAS2, RRM1, RRM2, RRM2B, RRP1, RRP1B, RSF1, RSL24D1, RTF1, RTL10, RTN4, RUMY1, RUMY2, RUMY3, RUMY4, RUNX1,
RUNX2, RUNX3, RUVBL1, RUVBL2, RXRA, RYK, SAAL1, SACK1D, SAE1, SAMHD1, SAP18, SAPCD2, SASS6, SAV1, SCGB1A1, SCLT1, SCML2, SCX, SCYL1, SDC1, SDCCAG8, SDHC, SEBOX, SEC13, SEM1,
SEMA4F, SENP1, SENP3, SENP5, SENP6, SEPHS1, SEPTIN1, SEPTIN10, SEPTIN11, SEPTIN2, SEPTIN4, SEPTIN5, SEPTIN6, SEPTIN7, SEPTIN8, SEPTIN9, SERPINC1, SERPINE2, SET, SETD1A, SETD2, SETD7, SETDB1, SETSIP, SETX,
SF3B4, SFI1, SFN, SGK1, SGK2, SGK3, SGO1, SGO2, SGTA, SGTB, SH3BP5, SH3GLB1, SH3PXD2A, SH3PXD2B, SHANK1, SHANK2, SHC1, SHCBP1, SHH, SHMT2, SHOX, SHOX2, SHPRH, SIK2, SIN3A,
SIN3B, SINHCAF, SIRT1, SIRT2, SIRT3, SIRT4, SIRT5, SIRT6, SIRT7, SIVA1, SIX1, SKA1, SKA2, SKA3, SKP1, SKP2, SLAIN2, SLBP, SLC13A2, SLC13A3, SLC13A5, SLC16A1, SLC1A1, SLC1A5, SLC20A1,
SLC20A2, SLC25A13, SLC25A16, SLC25A5, SLC29A1, SLC2A1, SLC2A10, SLC2A12, SLC2A13, SLC2A6, SLC2A8, SLC45A1, SLC45A2, SLC45A3, SLC45A4, SLC5A1, SLC7A1, SLC7A3, SLC9A3, SLF1, SLFN11, SLFN13, SLIRP, SLK, SLMAP,
SLPI, SLX1A, SLX1B, SLX4, SMAD2, SMAD3, SMAD4, SMAD5, SMAD7, SMARCA1, SMARCA2, SMARCA4, SMARCA5, SMARCAD1, SMARCAL1, SMARCB1, SMARCC1, SMARCD1, SMC1A, SMC1B, SMC2, SMC3, SMC4, SMC5, SMC6,
SMG1, SMG7, SMN1, SMN2, SMU1, SMURF1, SMURF2, SNAI1, SNAI2, SNAPC4, SNCAIP, SND1, SNRPA, SNRPA1, SNRPB, SNRPB2, SNRPD1, SNRPE, SNRPF, SNRPG, SNW1, SOCS2, SOD1, SOD2, SOD3,
SORD, SOS1, SOS2, SOX2, SOX4, SOX9, SP1, SP3, SP8, SPAG1, SPAG5, SPAG6, SPAST, SPC24, SPC25, SPDL1, SPDYA, SPDYC, SPDYE1, SPDYE2, SPDYE2B, SPDYE3, SPDYE4, SPDYE5, SPDYE6,
SPEF2, SPHK1, SPHK2, SPICE1, SPO11, SPOUT1, SPRY2, SQLE, SQSTM1, SRC, SRCAP, SREBF1, SREBF2, SRF, SRPK1, SRSF1, SRSF10, SRSF12, SRSF2, SRSF3, SSB, SSBP1, SSH1, SSH2, SSH3,
SSNA1, SSRP1, SSU72, ST18, STAG1, STAG2, STAMBP, STAMBPL1, STARD13, STARD9, STAT1, STAT2, STAT3, STAT4, STAT5A, STAT5B, STAT6, STAU1, STIL, STIM1, STIP1, STK11, STK16, STK17A, STK17B,
STK24, STK25, STK26, STK3, STK32A, STK32B, STK32C, STK33, STK38, STK38L, STK4, STK40, STMN1, STMN2, STMN3, STMN4, STN1, STOM, STRN, STUB1, STYX, STYXL1, STYXL2, SUCLG2, SUGT1,
SULT1E1, SUMO1, SUMO2, SUMO3, SUMO4, SUN1, SUN2, SUPT16H, SUPT5H, SUPT6H, SUV39H1, SUV39H2, SUZ12, SYK, SYMPK, SYNE2, SYNJ2, SYNPO2, SYNPO2L, SYNPR, SYNRG, SYP, SYT1, SYT2, TACC3,
TAF1, TAF12, TAF1C, TAF1L, TAF5, TAF5L, TAF9, TAFAZZIN, TAMALIN, TANC1, TANC2, TAOK1, TARS1, TBC1D31, TBK1, TBL1X, TBL1XR1, TBL2, TBP, TBR1, TCF19, TCF3, TCF7L2, TCHP, TCP1,
TCTN1, TCTN2, TCTN3, TDRD1, TDRD12, TDRD15, TDRD5, TDRD6, TDRD7, TEAD1, TEAD4, TEN1, TEN1-CDK3, TENT2, TEP1, TEPSIN, TERB1, TERF1, TERF2, TERT, TES, TEX14, TEX30, TFAM, TFDP1,
TFDP3, TFPI, TFRC, TGFA, TGFB1, TGFB1I1, TGFBR1, TGFBR2, TGIF1, TGIF2, TGIF2LX, TGM5, THBS1, THRA, THRB, TIAM1, TICRR, TIMELESS, TIMP1, TIMP2, TINF2, TIPIN, TIPRL, TJP1, TK1,
TK2, TLE1, TLR1, TLR2, TLR3, TLR4, TLR6, TLR7, TLR8, TLR9, TM7SF2, TMEM106C, TMEM165, TMEM174, TMEM216, TMEM250, TMEM67, TMEM97, TMPO, TMPRSS2, TMSB15A, TMTC1, TMTC2, TMTC3, TMTC4,
TNF, TNFAIP2, TNFRSF10A, TNFRSF10B, TNFRSF13C, TNFRSF1A, TNFSF10, TNKS, TNKS2, TNNC1, TNNT1, TNS1, TNS2, TNS3, TNS4, TOMM20, TOMM34, TONSL, TOP1, TOP2A, TOP2B, TOP3A, TOPBP1, TP53, TP53BP1,
TP53RK, TP73, TPO, TPPP, TPR, TPST1, TPST2, TPT1, TPTE, TPTE2, TPX2, TRA2A, TRA2B, TRADD, TRAF3, TRAF6, TRAF7, TRAIP, TRAP1, TRAT1, TREH, TRH, TRIB1, TRIB2, TRIB3,
TRIM16L, TRIM17, TRIM24, TRIM28, TRIM31, TRIM59, TRIM71, TRIP12, TRIP13, TRIP6, TRNAU1AP, TROAP, TRPA1, TRPV5, TRPV6, TRRAP, TRUB2, TSC1, TSC2, TSG101, TSPYL1, TSPYL2, TSR1, TSSK1B, TSSK2,
TSSK3, TSSK4, TSSK6, TTBK1, TTBK2, TTC12, TTC16, TTC19, TTC24, TTC28, TTC31, TTC32, TTC33, TTC4, TTC8, TTF1, TTF2, TTK, TUBA1A, TUBA1B, TUBA1C, TUBA3C, TUBA3D, TUBA3E, TUBA4A,
TUBA8, TUBB, TUBB2A, TUBB2B, TUBB4A, TUBB4B, TUBB6, TUBB8, TUBB8B, TUBD1, TUBG1, TUBG2, TUBGCP2, TUBGCP3, TUBGCP4, TUBGCP5, TUBGCP6, TWIST1, TXN, TXNDC9, TXNL4A, TXNL4B, TXNRD1, TYMS, TYR,
UACA, UAP1, UBA1, UBA2, UBA52, UBA6, UBASH3B, UBB, UBC, UBE2A, UBE2B, UBE2C, UBE2D1, UBE2D2, UBE2D3, UBE2D4, UBE2E1, UBE2E2, UBE2E3, UBE2G1, UBE2I, UBE2J1, UBE2K, UBE2L3, UBE2M,
UBE2N, UBE2R2, UBE2S, UBE2T, UBE2U, UBE2V1, UBE2V2, UBE2W, UBE2Z, UBE3A, UBR5, UBR7, UBTF, UBXN7, UCHL1, UCHL5, UCK2, UCN, UFD1, UGDH, UGP2, UHRF1, UHRF2, UIMC1, ULK3,
UMPS, UNC119, UNCX, UNG, UPK2, UQCRFS1, UROD, USH1G, USO1, USP1, USP10, USP14, USP16, USP17L2, USP22, USP28, USP32, USP39, USP44, USP6NL, USP7, USP9X, VARS1, VCL, VCP,
VCPIP1, VDAC1, VDAC2, VDAC3, VEGFA, VEGFC, VIM, VPS25, VPS4A, VPS4B, VPS54, VPS72, VRK1, VRK2, VRK3, WAPL, WAS, WDFY1, WDFY2, WDHD1, WDR1, WDR12, WDR17, WDR18, WDR20,
WDR33, WDR37, WDR38, WDR48, WDR5, WDR59, WDR62, WDR76, WDR77, WDR83, WDR86, WDTC1, WEE1, WEE2, WNT1, WNT3, WNT3A, WNT4, WNT5A, WNT9A, WNT9B, WRN, WRNIP1, WT1, WWC1,
WWP2, WWTR1, XBP1, XIAP, XPA, XPO1, XPO5, XPOT, XRCC1, XRCC2, XRCC3, XRCC4, XRCC5, XRCC6, XRN1, XRN2, YAP1, YBX1, YBX2, YEATS4, YES1, YOD1, YWHAB, YWHAE, YWHAG,
YWHAH, YWHAQ, YWHAZ, YY1, YY1AP1, ZAP70, ZAR1, ZAR1L, ZBTB10, ZBTB16, ZBTB17, ZC3HC1, ZCRB1, ZEB1, ZEB2, ZFAND4, ZFP36, ZGRF1, ZHX2, ZNF143, ZNF146, ZNF185, ZNF350, ZNF367, ZNF436,
ZNF44, ZNF501, ZNF569, ZNF629, ZNF746, ZNF76, ZNFX1, ZP3, ZRANB3, ZW10, ZWILCH, ZWINT, ZYG11A, ZYG11B, ZYX

Kinase: CDK1 (cyclin dependent kinase 1)
